nucleus-vacuole junction
Macaca mulatta, Gene Ontology annotations

An organelle membrane contact site formed between the vacuole membrane and the outer nuclear membrane. In S. cerevisiae these contacts are mediated through direct physical interaction between Vac8p and Nvj1p.

Identifier: GO:0071561
Synonyms: nucleus-vacuole membrane contact site; NV junction; NVJ
Parent terms: is a organelle membrane contact site
Aspect: cellular component
Evidence codes: IBA biological aspect of ancestor

Genes annotated directly (1):
- PIK3R4 (phosphoinositide-3-kinase regulatory subunit 4): is active in, IBA
